Organism: Caenorhabditis elegans
Source: WormEnrichr library Phenotypes WormBase 2018
Set type: genes associated with a phenotype

Genes (654):
acbp-6, ace-3, ace-4, acr-16, acs-11, AH10.4, algn-14, alh-8, amx-1, arl-3, arp-1, arrd-8, atgl-1, atgp-2, athp-2, atp-3, atp-5, B0001.7, B0207.6, B0238.13, B0238.9, B0391.1, B0507.2, B0507.6, B0513.7,
B0554.5, bath-12, bbs-2, bbs-8, bcmo-2, bigr-1, bop-1, bus-4, C01G6.2, C03G6.17, C06G3.3, C09F5.1, C09F9.1, C09F9.2, C09F9.4, C09F9.7, C09G4.4, C13A2.11, C14C6.2, C16C10.8, C17A2.7, C18H7.4, C25A1.1, C28A5.1, C28A5.2,
C30G12.2, C33C12.12, C36A4.4, C46E10.2, C46F11.4, C48B4.7, C49C8.2, C49C8.3, C49C8.8, C50E3.7, C50F4.12, C50F4.4, C50H2.4, C55A1.4, C55A1.7, cah-1, camt-1, cbd-1, cct-8, cdr-1, cec-3, cest-35.1, che-14, chil-24, ckb-1,
cks-1, cku-80, clec-137, clec-204, clec-209, clec-211, clec-55, clec-57, clec-66, clik-1, clk-1, cln-3.3, clpf-1, col-10, col-110, col-142, col-144, col-20, coq-3, cox-5B, cpna-5, cpt-3, csr-1, ctbp-1, ctl-1,
ctl-2, ctl-3, cuc-1, cul-4, cyc-1, cyn-11, cyn-9, cyp-13A6, cyp-23A1, cyp-25A1, cyp-25A3, D1022.5, dct-6, ddl-3, ddn-2, dli-1, dmsr-10, dmsr-5, dod-19, droe-8, E02C12.10, E02H9.1, E04F6.15, E04F6.8, E04F6.9,
egl-9, elt-1, emb-4, epg-5, era-1, F01D5.2, F07C3.9, F07G11.6, F10D2.10, F10E7.11, F10G2.2, F10G7.5, F10G8.8, F10G8.9, F12F6.8, F13A2.4, F13D12.8, F13E9.13, F14F9.2, F15D4.4, F15E6.5, F16B4.7, F16C3.1, F16C3.2, F17E9.15,
F17E9.4, F18A1.1, F18A1.7, F19F10.1, F21A3.11, F21C10.19, F21C10.3, F21D5.4, F21D5.5, F21D5.6, F22E5.1, F22E5.12, F22E5.13, F22E5.7, F22E5.8, F25B5.5, F25G6.1, F27E5.3, F28B4.1, F28B4.4, F29B9.7, F31D5.2, F33H12.1, F33H12.6, F33H12.7,
F34D10.9, F35D11.4, F35G12.12, F35H10.10, F35H10.5, F36D4.6, F36G9.15, F36H5.12, F36H9.5, F38E1.10, F40F8.4, F40H3.1, F41C3.11, F41C3.7, F41D3.12, F41D3.6, F42A6.1, F42G2.2, F43C1.5, F43E2.1, F43G6.3, F45F2.10, F47D12.6, F48G7.12, F48G7.9,
F49B2.3, F49F1.5, F52E1.12, F52E1.5, F53C3.6, F54D1.1, F54D1.6, F54D10.4, F54D10.9, F54D12.2, F55F10.1, F56A11.5, F56A4.2, F58A6.1, F58B3.6, F58E6.8, F58F6.6, F59E11.6, F59E11.7, F59H6.5, fbxa-3, fbxa-67, fbxa-68, fbxa-88, fbxa-91,
fbxa-92, fbxa-99, fbxb-105, fbxb-26, fbxb-38, fbxb-77, fbxc-28, fbxc-44, frpr-18, fut-2, gadr-3, gar-2, gbas-1, gcy-15, gcy-21, gcy-8, gfl-1, glc-1, glct-6, gldi-5, glna-1, glp-4, glr-5, glrx-21, gpa-10,
gpa-2, gpap-1, grd-13, grd-3, gsnl-1, gst-28, gst-32, gst-38, gst-6, gst-9, gtap-1, gtnt-16, gtnt-31, gtnt-5, gtnt-9, gur-4, H05C05.3, H14N18.4, H23L24.1, H28G03.5, H41C03.3, haao-1, hex-2, hgap-2, him-18,
his-1, his-11, his-15, his-18, his-19, his-20, his-21, his-22, his-28, his-3, his-39, his-4, his-44, his-5, his-50, his-51, his-52, his-53, his-54, his-7, his-8, hlh-12, hlh-34, hrg-14, hse-5,
hsp-16.1, hsp-16.11, iars-2, icln-1, idpb-4, ifb-1, ilys-6, ins-17, JC8.7, jip-1, K04A8.1, K05F1.9, K06A4.2, K06B4.3, K06B9.2, K07E1.1, K07G6.1, K08C9.1, K09E4.4, K09F6.5, K10H10.12, K10H10.6, K11C4.1, K12H6.9, kcc-3,
lat-2, lcmt-1, lec-5, lem-2, let-70, let-721, let-767, lgc-27, lgc-54, lido-15, lin-29, lin-3, lir-3, lmd-5, ltd-1, M02H5.8, M110.3, M88.3, mac-1, magu-2, map-2, mapk-15, mat-3, math-14, math-17,
math-48, mcd-1, mdf-1, mdh-1, mec-1, men-1, mes-6, mex-1, mks-5, mlt-7, mnp-1, moa-2, mom-2, morc-1, mpdu-1, mpk-1, mrps-33, msp-152, msp-3, msp-31, msp-32, msp-33, msp-40, msp-45, msp-49,
msp-52, mtl-1, mttu-1, nduv-2, nemp-1, nhr-123, nhr-140, nhr-147, nhr-148, nhr-149, nhr-194, nhr-249, nhr-251, nhr-38, nhr-88, nhr-98, nhx-6, nkcc-1, nmrk-1, npr-31, nssp-44, nuo-1, oac-23, oac-50, ocr-4,
otpl-5, pacs-1, pals-31, phyh-1, picc-1, pigw-1, pkg-2, pnp-1, pold-2, polh-1, pph-2, pqe-1, pqn-35, praf-3, prdx-3, ptc-3, ptp-5.1, pugs-2, pzf-1, R02D5.6, R02D5.7, R03C1.1, R05H10.1, R07E5.5, R105.4,
R105.5, R10E4.11, R10E4.7, R10E9.3, R11G11.3, R148.4, R74.2, rac-2, rac-3, rbg-3, rbx-1, rde-11, rfc-3, rhgf-2, rpb-11, rpc-2, rps-27A, rps-3A, rrsr-1, scc-1, sdz-18, sdz-29, semi-1, set-15, set-2,
sknr-1, smc-6, sna-1, snb-6, snf-5, snpc-3.4, soap-1, spig-16, spp-19, spp-20, spp-26, spp-27, srbc-7, srd-11, srd-30, srd-58, srd-59, srd-67, sre-37, sre-48, srg-16, srh-126, srh-168, srh-186, srh-195,
srh-201, srh-240, srh-248, srh-34, srh-35, srh-71, sri-36, sri-73, sri-75, sri-76, srj-34, srj-37, srm-2, srpa-68, srsx-38, srsx-39, srt-73, sru-21, sru-30, sru-42, srv-34, srw-108, srw-114, srw-124, srw-126,
srw-143, srw-144, srw-52, srw-7, srx-34, srx-36, srx-56, srz-13, srz-14, srz-6, srz-70, srz-88, ssp-34, str-108, str-12, str-140, str-147, str-187, str-196, str-209, str-233, str-5, str-6, sup-37, sup-9,
svh-1, symk-1, T01B7.13, T01C4.8, T05A7.3, T05B9.1, T05C7.6, T06A1.6, T06C12.12, T06D8.10, T06D8.9, T07F8.4, T09A12.1, T09B4.4, T10D4.6, T11G6.2, T13C2.2, T15B7.1, T15B7.10, T21B4.15, T23F4.2, T26E4.2, tag-151, tam-1, tbc-17,
tbce-1, thoc-5, thum-3, tmd-2, toe-1, tomm-7, tps-2, trcs-2, trim-21, trpl-2, ttc-17, ttll-4, ttr-46, ttr-47, ttr-51, twk-10, twk-34, txbp-3, ucp-4, uev-2, ufl-1, ugt-20, unc-33, unc-79, unc-8,
unc-85, vab-19, vhl-1, W01A11.1, W02F12.2, W02F12.4, W03A5.1, W03D2.11, W03D2.9, W03H9.2, W04A8.4, W06B4.2, W07G1.1, wago-5, wdr-62, xbx-5, Y106G6E.1, Y106G6E.4, Y110A2AL.4, Y113G7A.2, Y116A8B.1, Y116A8C.49, Y116A8C.8, Y11D7A.16, Y16E11A.2,
Y24F12A.1, Y27F2A.6, Y37E11B.1, Y37E11B.9, Y38E10A.24, Y38E10A.33, Y39G8B.2, Y39G8C.2, Y43D4A.3, Y43D4A.4, Y46B2A.2, Y46G5A.14, Y48B6A.5, Y53F4B.20, Y53F4B.36, Y54E2A.4, Y54E2A.7, Y54G2A.20, Y55H10A.2, Y57A10C.10, Y57E12AL.3, Y59C2A.1, Y59C2A.3, Y62E10A.13, Y67D8C.2,
Y6B3B.1, Y75D11A.1, Y87G2A.1, zak-1, ZC190.7, ZC196.1, ZC196.5, ZC196.9, ZC239.1, ZC239.3, ZC239.6, ZC434.9, zer-1, ZK1055.4, ZK1127.4, ZK1240.4, ZK1240.6, ZK1248.11, ZK1248.17, ZK1307.2, ZK180.5, ZK250.10, ZK250.9, ZK546.3, ZK546.5,
ZK809.1, ZK84.4, ZK938.1, zmp-2

Gene set: dauer lifespan extended WBPhenotype:0002277
